Organism: Homo sapiens
Source: Harmonizome dataset COSMIC Cell Line Gene Mutation Profiles
Set type: cell line
Association: gene-cell line associations by mutation of gene in cell line
Measurement: gene mutation by data aggregation

Genes (439):
AARS2, ABCA10, ABCA12, ABCA5, ABCF3, ABCG5, ABHD1, ABTB2, ACAD11, ACADSB, ACAN, ACIN1, ACTA1, ACTR3B, ADAMTSL2, ADCY6, ADCY8, ADD2, ADD3, ADGRA2, ADGRB3, ADGRL1, AGPAT1, AHNAK2, AMN,
AMPD3, ANK2, ANKRD27, APOB, ARHGAP44, ARPP21, ATP6V1C1, ATP9A, BBS12, BCAT2, BCO1, BMP1, BMPR2, BMS1, BNIP2, BTBD8, CACNA1B, CACNA1H, CACNA2D3, CARD11, CCDC141, CCDC69, CCDC74A, CCNL2, CCNT2,
CD33, CDH10, CDH11, CDH16, CDH18, CDH20, CDHR5, CDYL2, CELSR3, CEP44, CFAP144, CFAP74, CHD5, CHGB, CHRNA3, CHTOP, CKAP2L, CLASP2, CLEC4G, CLNK, CNTN2, CNTNAP2, CNTNAP4, COBLL1, COL11A1,
COL11A2, COL22A1, COL2A1, COL6A1, COQ10A, CSMD2, CSMD3, CTSW, CTTNBP2, CUBN, CYB5D2, DBF4B, DCLK1, DDX1, DDX6, DHX34, DHX38, DLG2, DMXL2, DNAH10, DNAI4, DNAJC10, DPF1, DST, DYRK2,
DZIP1L, ECH1, EFHC1, EHBP1, EID3, ELAPOR1, ELOVL2, EPHB2, EPPK1, EPRS1, ERC2, ERMP1, EXOC6B, EXT2, FABP9, FAM3A, FAN1, FAP, FAT2, FAT3, FBN1, FBXL13, FBXL18, FBXW9, FCRLB,
FECH, FEM1C, FGA, FGF8, FHIP2B, FKBP3, FLRT2, FRG2B, FRS3, FSIP1, FSTL5, FZD3, GABRD, GALNT18, GALNT7, GAS2L2, GDF6, GFRA1, GLP2R, GMPS, GOT2, GP2, GPAM, GPR52, GPT,
GREB1, GRIA4, GSX2, H3C12, HECW1, HEPACAM2, HERC1, HLA-C, HOGA1, HOXA10, HR, HRNR, HSDL2, IFITM10, IFT57, IFT70A, IGDCC3, IGF2BP3, IGFBP2, IGSF10, IL18R1, IL20RA, IL36B, IL38, IMP4,
ING3, IRF5, ITGA8, ITGAD, ITGAX, IZUMO3, JAKMIP1, KAT6A, KAT6B, KCNA7, KCNH1, KDM4E, KDR, KEAP1, KIAA1217, KIF18A, KIF21B, KIF26B, KIR2DL3, KMT2C, KRAS, KY, L3MBTL3, LAMB2, LATS2,
LCN15, LCT, LDB2, LEPR, LHCGR, LIFR, LMBR1L, LRIT2, LRP1B, LRRC42, LRRTM4, MAD1L1, MAGEB4, MAP2K3, MAP3K10, MAP3K14, MARK1, MATN4, MCCD1, MCF2, MCM3AP, MED24, MEFV, MICAL2, MKRN3,
MMP8, MSC, MTHFSD, MUC4, MUC6, MUCL3, MYH2, MYO15A, MYO18B, MYO1A, MYO5B, MYO7B, NALCN, NAPSB, NBEA, NCKAP5, NEURL1, NEUROD2, NF1, NID2, NLGN1, NLRP3, NME7, NOBOX, NOTCH1,
NRSN1, NRXN3, NTRK3, OGDHL, OGFR, OR12D3, OR13G1, OR14A2, OR14C36, OR14K1, OR1C1, OR2T8, OR4D5, OR4K1, OR4N5, OR52E2, OR5K4, OR5M9, OR6X1, OR9K2, OVCH2, OXA1L, PARPBP, PATE1, PAX2,
PCDH17, PCDH7, PCDHA3, PCDHA4, PCDHB16, PCDHB7, PCM1, PCNT, PCYOX1L, PDHB, PEG3, PES1, PGK1, PHACTR3, PHKB, PIGO, PKD1L2, PKD1L3, PLD5, PLEKHA5, PNRC2, POLE, POLR3B, POM121L2, POM121L3P,
POU2F1, PPP2R5A, PRKN, PRLR, PRODH, PRODH2, PROM2, PSG2, PSKH2, PSMB11, PTGFRN, PTGS2, PTPN13, PTPRB, PTPRN, PTPRU, PUM2, PURB, RAB11FIP1, RAB3GAP1, RAD54L, RAPGEF3, RASGRP3, RBAK, RCAN2,
RCC1, REM1, RHAG, RIMBP2, RNF208, ROBO4, RPL13A, RPS6KA5, RRAD, RRBP1, RRP8, RYR2, RYR3, SCIN, SCUBE1, SECISBP2L, SERINC3, SETD2, SH2D3C, SHC4, SI, SIGLEC10, SIGLEC12, SIM1, SIRPD,
SLC12A1, SLC12A5, SLC25A40, SLC36A1, SLC4A10, SLC66A1, SLC6A17, SLC9A9, SLCO1B3, SLIT2, SMURF1, SNAPIN, SNTG1, SNX29, SORCS1, SP140L, SPAG16, SPAM1, SPATA31D1, SPATA31D4, SPATA7, STARD8, STK11, STUB1, STX16,
SULF2, SYNE1, SYNPO2, SYT11, SYT6, SYTL2, TAF15, TARBP1, TBCD, TBX18, TCF20, TDP1, TET2, TEX15, THBS2, THNSL2, THSD7A, THUMPD2, TLN2, TMEM184A, TMEM63A, TNK1, TOX2, TP53, TREML2,
TRIM3, TRMT2A, TRPV2, TSHZ3, UBR1, UNC79, USH2A, USP11, USP13, USP36, VCL, VPS13C, VWDE, WNT6, WRN, WWC2, WWP2, XIRP2, YTHDC2, ZBBX, ZBTB12, ZC2HC1C, ZC3H6, ZCCHC24, ZFHX4,
ZFP64, ZIM2, ZNF135, ZNF208, ZNF214, ZNF462, ZNF492, ZNF677, ZNF75D, ZNF789, ZNF831, ZNF835, ZNF84, ZRANB3

Set: NCI-H2030
disease: adenocarcinoma; non-small cell lung cancer (lung primary) (Cell Line Ontology, CLO_0008041)
